Organism: Rattus norvegicus
Source: Rat Genome Database, Mammalian Phenotype annotations

Genes whose perturbation gives this phenotype (3):
- Pmch (pro-melanin-concentrating hormone): PMID:19934402
- Adcy3 (adenylate cyclase 3): PMID:39632398
- Lepr (leptin receptor): PMID:33568522

Further genes annotated to more specific terms (1):
Krtcap3

Phenotype: decreased energy expenditure
decrease in the number of calories used per unit time or increase in weight gain for a given amount of food eaten
Identifier: MP:0004890
Synonyms: decreased energy efficiency; reduced energy expenditure
Parent terms: is a abnormal energy expenditure
Child terms with annotated genes: increased susceptibility to diet-induced obesity (1)
